# molybdopterin cofactor binding

Organism: Homo sapiens
Source: Gene Ontology annotations
Aspect: molecular function
Evidence codes: IBA biological aspect of ancestor; IDA direct assay; IEA electronic annotation

Binding to a molybdopterin cofactor (Moco), essential for the catalytic activity of some enzymes, e.g. sulfite oxidase, xanthine dehydrogenase, and aldehyde oxidase. The cofactor consists of a mononuclear molybdenum (Mo-molybdopterin) or tungsten ion (W-molybdopterin) coordinated by one or two molybdopterin ligands.

Genes annotated directly (6):
- GPHN (gephyrin): enables, IDA PMID:9990024
- MTARC2 (mitochondrial amidoxime reducing component 2): enables, IDA PMID:20861021; IBA
- SUOX (sulfite oxidase): enables, IDA PMID:23163752; IEA; IBA
- AOX1 (aldehyde oxidase 1): enables, IDA PMID:26322824; IDA PMID:26842593; IEA
- XDH (xanthine dehydrogenase): enables, IDA PMID:17301077; IEA
- MTARC1 (mitochondrial amidoxime reducing component 1): enables, IDA PMID:20861021; IDA PMID:30397129; IBA

Identifier: GO:0043546
Synonyms: Moco binding
Parent terms: is a binding
